Gene set: PMC3282414 F2
Species: Homo sapiens
Database: Enrichr library PFOCR Pathways 2023
Study: PMC3282414
Set type: genes read from a pathway figure of a published paper
Resource: https://pfocr.wikipathways.org/

Genes (13):
ARC EIF4E HRAS MECP2 MTOR NF1 PDK1 PDK2 PTEN SHANK2 SHANK3 TSC1 TSC2
